BRK1
Homo sapiens, Harmonizome dataset Pathway Commons Protein-Protein Interactions

BRICK1, SCAR/WAVE actin-nucleating complex subunit.  (NCBI Entrez Gene Database, 55845)

Link: http://www.ncbi.nlm.nih.gov/gene/55845
Set type: interacting protein
Association: protein-protein associations from low-throughput or high-throughput protein-protein interaction data
Measurement: association by data aggregation

Genes (195):
HBEGF, GNB3, FGF5, CDKN2A, ARPC5, PIK3C2A, KLRK1, PFDN1, PIK3R2, VEGFA, IGKV4-1, CD28, IGHG1, IL2RB, CDC37, EPHA2, PCDHA6, B2M, FGFR1, GNG3, PIK3R5, PCDH17, SHC1, CD80, FCGR1A,
ERBB3, PCDH18, CACNA1D, ROBO1, GNG11, GRAP2, PIP4K2A, IRS2, PIK3AP1, ABL1, ARPC2, IGHG2, IGHG3, WASF1, PIK3R1, CDC42, IRS1, BCR, ACTBL2, INPP5J, HRAS, EGF, LRRFIP1, GNG10, AXL,
TREM2, EGFR, PIP5K1A, PIK3C2B, FGF10, SYK, NRF1, FGF16, ERBB2, GNGT2, PCDH10, GNG7, BTC, ARPC4, PIP5K1C, ARPC1B, NRG1, IGKV1-5, EFNA1, PIK3R6, JAK3, PDGFA, TRAT1, SRC, ARPC3,
INPPL1, FRS2, CEP43, SOS1, IGLC1, ERBB4, ESR1, PDGFB, IGLC3, BAIAP2, GNG13, CYFIP2, HLA-E, FCGR2A, FGF9, PIK3CA, IL2RA, IL2RG, GNB1, ACTR3, LAT2, FGF18, PCDH8, GNG12, PDGFRA,
NLGN4X, FGF19, NRG3, FGF17, PDGFRB, FGFR2, FGF20, IGKC, PIK3CB, FGF1, PIK3CG, FGFR1OP2, MAPK3, LCP2, JAK1, PCDH19, GNG8, PELP1, UBC, GRB2, KDR, GNG4, INPP5D, ABI2, LCK,
NCKAP1, GNB4, NHERF2, NLGN1, PTEN, KLRC2, PIK3R3, HSP90AA1, FGF3, CD86, CD19, KLB, INPP5K, FGFR4, FGFR3, CPSF6, NRAS, LAT, KIT, FGF2, GAB2, PIP5K1B, GNG5, PIK3C2G, CD247,
IGLC2, KLRD1, NRG2, CD3G, IGLC6, ACTR2, GAB1, CYFIP1, LRIG3, MAPK1, GNGT1, FCGR3A, PIK3CD, FGF7, RAC1, NHERF1, SH2D2A, GNG2, IL2, FGF4, ACTG1, FYN, FGF22, MYO18A, CUX1,
ACTA1, PIP4K2B, KITLG, IGHG4, VAV1, NRG4, TYROBP, NCK1, FGF8, KL, GNB5, EREG, FGF23, FGF6, TRIM24, PTPN11, KRAS, CNTRL, ZMYM2, GNB2
